# CBM complex

Organism: Homo sapiens
Source: Gene Ontology annotations
Aspect: cellular component
Evidence codes: IBA biological aspect of ancestor; IDA direct assay; IEA electronic annotation; IPI physical interaction; NAS non-traceable author statement

A protein complex comprising Bcl10, MALT1 and a CARD domain-containing protein (CARD9, CARD10 or CARD11); plays a role in signal transduction during NF-kappaB activation.

Genes annotated directly (6):
- BCL10 (BCL10 immune signaling adaptor): part of, NAS PMID:15125833; IPI PMID:19118383; IPI PMID:22267217; IDA PMID:24074955; 4 more
- CARD10 (caspase recruitment domain family member 10): part of, NAS PMID:15125833
- CARD11 (caspase recruitment domain family member 11): part of, IPI PMID:19118383; IDA PMID:24074955; IDA PMID:28628108
- CARD14 (caspase recruitment domain family member 14): part of, IPI PMID:27071417
- CARD9 (caspase recruitment domain family member 9): part of, IPI PMID:22267217; IBA; IEA
- MALT1 (MALT1 paracaspase): part of, NAS PMID:15125833; IPI PMID:19118383; IPI PMID:22267217; IPI PMID:27071417; 1 more

Identifier: GO:0032449
Synonyms: CARMA1-BCL10-Malt1 complex
Parent terms: is a intracellular protein-containing complex
